# doxorubicin response pathway

Organism: Rattus norvegicus
Source: Rat Genome Database Pathway Ontology annotations
Evidence codes: ISO sequence orthology

A pathway triggered by administration of doxorubicin, a widely used chemotherapeutic agent. The cytotoxicity of doxorubicin is primarily manifested in its cardiotoxic effect that can lead to heart failure, Possible causes are reactive oxygen species (ROS), impaired iron homeostasis and mitochondrial dysfunction.

Genes annotated directly (3):
- Aco1 (aconitase 1): ISO PMID:15883202; ISO PMID:24616701
- Top2b (DNA topoisomerase II beta): ISO PMID:24361676; ISO PMID:25895646
- Ireb2 (iron responsive element binding protein 2): ISO PMID:15883202; ISO PMID:24616701

Identifier: PW:0001802
Parent terms: is a toxin and toxicant response pathway
